SK-GT-4
Homo sapiens, Enrichr library DepMap CRISPR GeneDependency CellLines 2023

Set type: genes whose CRISPR knockout reduces the fitness of a cancer cell line
Resource: https://depmap.org/

Genes (294):
ACOX1, ADAT2, ADAT3, AIFM1, AKR1B15, AQP7, ARF1, ARHGEF5, ARHGEF7, ARID2, ARPC2, ASIC1, ATMIN, ATP5ME, ATP5MG, ATP5PF, ATP5PO, ATXN10, BBLN, BNIP2, BRAT1, BRD7, BRI3, C17orf58, C18ORF21,
C1D, C9orf78, CA5A, CAND1, CAPRIN1, CASC3, CDC25B, CDK5RAP3, CDK6, CEP85, CMIP, COG2, COIL, COXFA4, CPAMD8, CTAGE9, CTBP2, CTC1, CTDNEP1, CTRB2, CUL2, CXXC1, DCP2, DDX1, DICER1,
DIS3L, DNLZ, DPH1, DPY30, DRAP1, DROSHA, EDC4, EDF1, EEF1A1, EGFR, EHMT2, EIF1AY, EIF4E2, ELAVL1, ENO1, ERBB3, ESYT1, FANCD2, FANCI, FBLIM1, FCGR1A, FIS1, FOSL1, FOXK1, FOXM1,
FOXO3, GGT1, GIGYF2, GLMN, GMNN, GNB1, GOLGA6D, GOLGA8R, GRAP, GRK2, H2AC7, H2BC3, H3-4, HAPLN2, HAPSTR1, HBS1L, HEXIM1, HIKESHI, HLA-C, HMGN1, HNRNPA1, HNRNPA1L2, HNRNPA2B1, HSP90AA1, IDH3A,
ILK, INTS13, INTS14, INTS15, INTS4, ITGA3, ITGB1, JUNB, KCTD10, KDM8, KIF18B, KIF2C, KLF5, KRAS, KRT33A, KRT8, KRTAP10-9, KRTAP21-1, KRTAP4-3, KRTAP5-1, KRTAP5-3, KRTCAP2, LAMTOR4, LCE1F, LCE2C,
LENG8, LGALS9, LGALS9B, LIN54, LRRC37A3, LSM12, LSM14A, LUC7L2, MAEA, MAFG, MCMBP, MCPH1, MED24, MIMS1, MIOS, MPRIP, MRE11, MT1G, MYBL2, MYL6, NACA2, NASP, NIPBL, NPB, NPM1,
NRDC, NSMCE1, NSMCE2, NSUN4, NUPR2, OR10C1, OR1E2, OR4C46, OR7G2, OR8A1, ORC3, OST4, PARN, PCNX3, PDCL3, PHF12, PIGH, PIK3CA, PNKP, PNRC2, POLR1G, POT1, PPIH, PPM1G, PRAMEF18,
PRAMEF20, PRPF39, PRUNE1, PTTG1, PYM1, RAB10, RAF1, RANBP1, RANBP3, RASGRP2, RBM12, RBM5, RELA, RICTOR, RNASEH2A, RNASEK, RPL13A, RPL15, RPL21, RPL23A, RPL35A, RPL36A, RPL41, RPL6, RPL7L1,
RPRD1B, RPS10, RPS2, RPSA, RRAGA, RRAGC, RRN3, RSPH9, RTRAF, RTTN, SCAF1, SCRT1, SCYL1, SHC1, SHOC2, SKIC2, SLC25A10, SLC25A38, SLC25A5, SLC2A1, SLC39A10, SLX9, SMARCD1, SMG1, SNRNP48,
SNRPD3, SOX9, SPATA31A7, SPRR1B, SPTLC2, SSBP1, STN1, SUMO2, SUOX, SYNCRIP, TACC3, TADA3, TAF1D, TAFAZZIN, TEKT4, TEN1, TFAP4, TGFBR1, TGFBR2, TGIF1, TIMM8A, TIPARP, TLN1, TMEM242, TMSB10,
TNPO1, TOR2A, TPRKB, TRIP13, TRMT6, TRMT61A, TRNAU1AP, TSEN34, TSGA10IP, TXNRD1, UBA5, UBALD1, UBB, UBE2H, UBE2T, UBE2V1, UFC1, UFL1, UFM1, UGCG, UNC45A, UTP14A, VEZT, VPS16, VTI1B,
WDR26, WDR36, WDR59, WDR70, WDR73, WWTR1, XRCC2, YEATS2, YME1L1, YWHAZ, ZC3H10, ZC3H3, ZEB1, ZFC3H1, ZFP36L1, ZNF217, ZNF273, ZNF593, ZNF622
